Quinelorane
Homo sapiens, DSigDB

Evidence: PubChem bioassay activity

Targets (3):
- EHMT2 (euchromatic histone lysine methyltransferase 2): Potency 10.6213 uM
- AHR (aryl hydrocarbon receptor): Potency 21.1317 uM
- DRD3 (dopamine receptor D3)
